Relations of Homo sapiens RNASEL in curated interaction databases, through Pathway Commons

RNASEL interacts with ABCE1 (BioGRID/HPRD) [PMID 7539425]; ADGRG2 (HPRD) [PMID 12167701]; AR (HPRD) [PMID 16166078]; BMI1 (HPRD) [PMID 12167701]; BSG (IntAct/BioGRID) [PMID 32707033]; C1QA (BioGRID) [PMID 33961781]; CALU (IntAct/BioGRID) [PMID 32707033]; CBX4 (HPRD) [PMID 12167701]; DHCR7 (IntAct/BioGRID) [PMID 32707033]; DOCK5 (IntAct/BioGRID) [PMID 28514442, 33961781]; GSPT1 (BIND) [PMID 15908960]; HADHB (IntAct/BioGRID) [PMID 32707033]; HIF1AN (IntAct/BioGRID) [PMID 24981860, 26972000, 28514442, 29426014, 32707033, 33961781]; HNRNPCL2 (BioGRID) [PMID 33961781]; HSD17B1 (BioGRID) [PMID 33961781]; HSPA1A (HPRD) [PMID 12167701]; HSPA1B (HPRD) [PMID 12167701]; IL13RA2 (IntAct/BioGRID) [PMID 28514442, 33961781]; IQGAP1 (IntAct) [PMID 20875083]; KIF23 (IntAct) [PMID 20875083]; LPAR4 (IntAct/BioGRID) [PMID 28514442, 33961781]; MYH3 (BIND) [PMID 15908960]; NXPH1 (BioGRID) [PMID 33961781]; PGRMC1 (IntAct/BioGRID) [PMID 32707033]; PHC1 (HPRD) [PMID 12167701].
RNASEL interacts with PHC2 (HPRD) [PMID 12167701]; PPM1G (IntAct/BioGRID) [PMID 32707033]; PRSS42P (BioGRID) [PMID 33961781]; PTH2R (BioGRID) [PMID 33961781]; PXDN (IntAct/BioGRID) [PMID 32707033]; QKI (BioGRID) [PMID 33961781]; RAD23A (BioGRID) [PMID 19292762]; RING1 (HPRD) [PMID 12167701]; RNF2 (HPRD) [PMID 12167701]; S100A2 (BioGRID) [PMID 33961781]; SCMH1 (HPRD) [PMID 12167701]; SEPSECS (IntAct/BioGRID) [PMID 32707033]; SLC15A1 (IntAct/BioGRID) [PMID 28514442]; SLC18A2 (BioGRID) [PMID 33961781]; SLC37A3 (IntAct/BioGRID) [PMID 28514442]; SLC5A6 (BioGRID) [PMID 33961781]; SMARCA5 (HPRD) [PMID 12167701]; ST8SIA4 (IntAct/BioGRID) [PMID 28514442, 33961781]; SV2A (BioGRID) [PMID 33961781]; SYP (IntAct/BioGRID) [PMID 28514442, 33961781]; TCF12 (BioGRID) [PMID 25416956]; TCOF1 (IntAct/BioGRID) [PMID 32707033]; TP53 (IntAct/BioGRID) [PMID 25609649]; UNC119B (IntAct/BioGRID) [PMID 32707033]; VIRMA (BioGRID) [PMID 29507755].